Organism: Homo sapiens
Source: HumanCyc, ConsensusPathDB

Genes (1):
ACLY

Pathway: acetyl-CoA biosynthesis from citrate
